Organism: Homo sapiens
Source: miEAA, GO Annotations indirect mature

microRNAs (20):
- hsa-miR-1273h-5p
- hsa-miR-149-3p
- hsa-miR-30b-3p
- hsa-miR-335-5p
- hsa-miR-3689a-3p
- hsa-miR-3689b-3p
- hsa-miR-3689c
- hsa-miR-4323
- hsa-miR-4690-3p
- hsa-miR-4728-5p
- hsa-miR-4751
- hsa-miR-5685
- hsa-miR-5699-5p
- hsa-miR-6779-5p
- hsa-miR-6780a-5p
- hsa-miR-6785-5p
- hsa-miR-6799-5p
- hsa-miR-6883-5p
- hsa-miR-7106-5p
- hsa-miR-7154-3p

microRNA set: cellular response to sterol depletion (GO:0071501)
